Organism: Homo sapiens
Source: ChEA3 tissue library, retina
Content: genes co-expressed with the factor in samples of this tissue

Co-expressed genes (300):
ZNF568, ZNF264, ZNF790, ZNF529, ZFP14, ZNF626, ZNF649, ZNF329, ZNF546, ZNF555, ZNF780A, ZNF567, GOSR1, ZNF430, TMEM170A, ZNF136, ZNF426, ZNF225, ZNF583, ZNF527, ZNF766, ZNF283, ZNF461, ZNF791, ZNF224,
ZNF93, ZNF100, ZNF347, ZNF43, ZNF573, ZNF28, ZNF230, ZNF433, ZFP30, ZNF160, ZNF8, ZNF542P, C17orf75, ZNF814, ZNF493, CTD-2554C21.2, ZNF226, WDR89, ZNF614, ZNF253, RGPD6, ZNF382, ZNF549, CTD-2245F17.3, ZNF285,
LRRC57, LYRM7, ZNF826P, PIK3C3, AMN1, LINC02210, USP33, ZNF234, ZNF439, BCLAF3, ZNF562, LLNLF-187D8.1, ZNF616, ZNF569, KRABD5, ZNF765, ZNF566, ARIH1, LRIG2, TSPAN31, ZNF578, ZNF585A, EFCAB6, ZNF419, ZNF383,
TCEANC, ZNF793, ZNF431, ZNF557, ZNF490, ZDHHC15, DZIP3, ZNF506, LINS1, ZNF334, ZNF587, ZNF548, ZNF813, ZNF486, ZNF737, ZNF470, CDKL5, ZNF480, TM2D3, GPR137C, ZNF829, RPP14, ZNF429, SOCS7, ZNF585B,
GDPD1, WDR31, HACD3, NAPG, ZNF558, FAM227A, ZNF780B, THUMPD1, HEMK2, DNAL1, SLC25A16, ZNF286B, LARGE1, CHURC1, SPEF2, ZNF268, ATE1, ZNF717, TAF1, L3MBTL4, ZNF677, VPS54, CBFA2T2, ZNF101, ZNF708,
LIN52, TFIP11, ZNF442, ZNF788P, ZC3H12B, ZNF418, ZNF726, ZNF701, ZNF554, ASRGL1, NLRP2, TUBD1, CDKL3, CEP43, GRK3, TBC1D32, AK9, FGGY, ZNF441, HYCC2, ZNF714, WNK3, ZMYM6, ZNF836, RPS6KA6,
ZNF333, GARRE1, ZNF44, CCDC180, ZNF613, ZNF320, PKHD1, HINFP, STXBP4, GALC, XPNPEP3, ATF7IP2, ZNF14, GFOD2, ZNF181, GSDMB, KPNA5, POFUT3, ZNF284, TMEM116, SNIP1, DMAC2L, RPL23AP82, ZNF260, FTO,
DYRK1A, COL28A1, PPM1K, MUPP, ARL10, KATNAL2, SLC9C2, PXYLP1, ZNF491, ALG9, RP11-255H23.2, SEPTIN7P2, HACE1, ZNF776, TSPAN19, DDX25, HSDL1, ZNF221, RP11-111M22.2, DNAH6, C21orf91, FBXL20, ZNF19, ZNF699, INPP5B,
ZNF599, SENP2, SBSPON, NEXMIF, TMEM192, ZNF420, TEX9, THAP6, ZNF709, METTL6, DBT, CCDC148, TCTN2, CFAP70, ABHD18, SYNRG, SLC1A6, FAM217B, ZNF844, ZNF840P, ZSCAN30, TCEANC2, MPV17L, INSR, ZNF624,
EIF4ENIF1, ZNF610, RP11-439M15.1, XKR9, CCDC171, PIAS2, C22orf39, GPALPP1, COG2, ZNF112, CCDC66, IRGQ, CEP63, ZNF607, METTL25, ZNF674, STARD9, RP11-437B10.1, TAF8, ZNF850, STK33, RP11-568K15.1, TPM3P9, ZNF880, ZNF675,
METTL16, CTD-2542C24.2, WBP2NL, TMED8, HSPBAP1, RP11-460G11.2, DZANK1, ACADSB, SLC35A5, ZNF208, ZNF70, ABCA13, ZNF85, MCF2L2, DNAAF4, SPATA7, DNAH9, ERN1, STAG2, AP4S1, ZNF445, GLCE, RNF115, QTRT2, C5orf22,
ODF2L, PXMP4, ZNF227, TADA2A, ZNF785, ZNF630, ABCA5, ZNF417, TAT, ZNF200, EFHC1, ZNF841, TMEM67, MDH1B, ALDH2, VWA3A, PPARA, JAM2, GK5, ARPIN, RPS6KA5, ASAH2B, PRDM5, ARHGAP28, RP11-271K11.5

Transcription factor: ZNF570 (zinc finger protein 570)
